# seminiferous epithelium

Organism: Homo sapiens
Source: Harmonizome dataset TISSUES Text-mining Tissue Protein Expression Evidence Scores
Set type: tissue
Association: protein-tissue associations from automated text-mining of biomedical literature
Measurement: association by text-mining

Specialised epithelium lining the seminiferous tubules containing developing and mature spermatozoa and sertoli cells. (BRENDA Tissue and Enzyme Source Ontology, BTO_0001811)

Genes (284):
OCLN, CDH2, CLDN11, EPS8, AFDN, NECTIN2, SHBG, ACTR3, TJP1, PRM1, ESPN, CTSL, MTMR2, YES1, SPEF1, NECTIN3, CREM, NECTIN1, PLA2G2C, PRM2, FSHR, DYNC1LI2, AR, SPATA20, TGFB3,
TF, GNRH1, TUBA1A, VCY1B, VCY, CTNNB1, ACRV1, INHA, PPP1R42, GJA1, IPO5, KATNAL1, F11R, RAB13, RNASE10, PALLD, FABP12, LDHC, CTTN, SYCP1, TNP1, CLU, FANK1, HSD3B1, TNP2,
SORBS3, CLDN3, GFRA1, SPATA18, KLHL10, STRA8, MTM1, ITGB1, UBE2J1, PHTF1, PSMB2, DNTT, EPB41L2, PPM1G, EHD1, VCL, RXFP1, GDNF, LAMC3, EEA1, CECR2, CCNA1, DSPP, CST8, VEZT,
PARD6A, GPX5, SGMS2, GSN, SHKBP1, NPBWR2, RBP1, ACR, FABP9, PCNA, CRISP1, BAX, TEX14, PKP2, UBE2D3, TRIM33, ESR1, GJB3, SPEF2, EHD4, SLC25A31, PLG, USP26, UBE2D2, CADM1,
OSTF1, RAB12, RMDN3, RAB5A, VCX, GPX4, VCX2, UBC, FASLG, CADM4, SOD2, VCX3B, PSMC3, GPX1, RPS27A, TJP2, CLDN12, CATSPER2, VCX3A, PIP5K1A, SYCP3, RESP18, CNOT7, CLGN, UBB,
INPP5B, DHH, WAS, DES, ZBTB16, JAM3, ODF2, GOLGA3, PIP5K1C, PFKFB4, H4C5, H4C8, H4C15, H4C9, H4C3, H4C14, H4C11, H4C2, H4C12, H4C4, H4C1, H4C6, ISYNA1, MAP7, H4C13,
H4C16, RAI14, SOHLH1, PSMB9, PSMB8, GDF9, CDC42, ZYX, HNRNPH1, KIF2A, BOK, DDX3Y, ARPC3, ESR2, AMH, SMARCA1, PVR, CELSR2, FTL, RAB4A, FTH1, CDH1, ELMO1, JAML, POFUT1,
AQP7, GPER1, IL1A, PSMB5, TGFB1, WASH7P, WASHC1, STRBP, HEXB, TOPBP1, WASH6P, CASP3, PANX3, AQP10, BNC1, CELSR1, FST, PDE1B, LRAT, PSMB1, ALPG, STRN, ALPL, STX11, ALPP,
SMARCA5, PRND, DNM2, RHOB, SPAG1, ACTR2, CXADR, RXRB, UTF1, EML1, BCAP31, ADGRB1, ACP3, TP53, PIAS2, APOD, BSG, PATJ, DBI, GGPS1, CEACAM6, IRS4, CTSD, H2AC20, H2AC19,
H2AC18, CST4, PLIN2, HSPH1, SNAP91, ECE2, SUFU, PDE1C, TRIP10, ILF3, CPB1, SH3GL2, CLDN1, PAK2, TFAP2C, HSPD1, ANLN, BMAL1, ACTB, PAEP, CLEC11A, EGR4, HSPA2, MSH6, CTNND1,
HPGDS, UBE2H, SPO11, UBA1, ACTG1, RAPGEF4, ATM, SORBS1, SRC, RHBG, H1-6, CAT, SLC22A5, CATSPER1, PERP, DNAH8, CLMP, MARVELD2, GZMK, DAZ1, SOX8, HEXA, ABCC5, DAZ2, JUP,
CTNNA1, PALS1, TGFBR2, ICAM2, SLC25A18, RARG, FNDC3A, BMP8B, HOXA4
